Organism: Homo sapiens
Source: miEAA, miRTarBase mature

microRNAs (6):
- hsa-miR-26b-5p
- hsa-miR-27b-5p
- hsa-miR-3125
- hsa-miR-3916
- hsa-miR-502-5p
- hsa-miR-6859-5p

microRNA set: PRR5L
